# BLOC-1 complex

Organism: Homo sapiens
Source: Harmonizome dataset CM4AI U2OS Cell Map Protein Localization Assemblies
Set type: biological term
Association: protein-biological term associations from integrated AP-MS interactions and IF imaging
Measurement: association by data aggregation

A protein complex required for the biogenesis of specialized organelles of the endosomal-lysosomal system, such as melanosomes and platelet dense granules. Many of the protein subunits are conserved between mouse and human; the mouse complex contains the Pallidin, Muted, Cappuccino, Dysbindin, Snapin, BLOS1, BLOS2, AND BLOS3 proteins. (Gene Ontology, GO_0031083)

Genes (7):
BLOC1S3 BLOC1S4 BORCS8 GOLGA3 IFT57 SNAPIN ZC4H2
